# progesterone 21-hydroxylase activity

Organism: Gallus gallus
Source: Gene Ontology annotations
Aspect: molecular function
Evidence codes: IEA electronic annotation

Catalysis of the reaction: O2 + progesterone + reduced [NADPH--hemoprotein reductase] = 21-hydroxyprogesterone + H+ + H2O + oxidized [NADPH--hemoprotein reductase].

Genes annotated directly (1):
- CYP21A1 (cytochrome P450 family 21 subfamily A member 2): enables, IEA

Identifier: GO:0106309
Parent terms: is a steroid 21-monooxygenase activity
